Gene list: SPCS2
Species: Homo sapiens
Database: Enrichr library BioPlex 2017
Set type: proteins that physically interact with the named protein or belong to its complex
Resource: http://bioplex.hms.harvard.edu/

Genes (15):
- PVRIG (PVR related immunoglobulin domain containing)
- ALPL (alkaline phosphatase, biomineralization associated)
- PRSS50 (serine protease 50)
- NRN1 (neuritin 1)
- MGAT4C (MGAT4 family member C)
- TM2D3 (TM2 domain containing 3)
- TOMM22 (translocase of outer mitochondrial membrane 22)
- GPC4 (glypican 4)
- VNN2 (vanin 2)
- GPC1 (glypican 1)
- TCTN2 (tectonic family member 2)
- DNASE1L1 (deoxyribonuclease 1 like 1)
- SEC11C (SEC11 homolog C, signal peptidase complex subunit)
- ADAM30 (ADAM metallopeptidase domain 30)
- FBXL14 (F-box and leucine rich repeat protein 14)
